Organism: Rattus norvegicus
Source: Alliance of Genome Resources disease annotations
Evidence codes: IEA electronic annotation

Associated genes (1):
- Tp63 (tumor protein p63): implicated via orthology, IEA based on TP63 (Hsa)

Disease: orofacial cleft 8
An orofacial cleft that has material basis in heterozygous mutation in the TP63 gene on chromosome 3q28.
Identifier: DOID:0080401
Parent terms: is a orofacial cleft
